Organism: Mus musculus
Source: Mouse Genome Informatics, Mammalian Phenotype annotations of single-gene genotypes

Genes whose perturbation gives this phenotype (14):
- Foxc1 (forkhead box C1): Foxc1<ch>/Foxc1<ch>
- Wt (waltzer-type): Wt/Wt PMID:5814491
- Cp (ceruloplasmin): Cp<tm1Samd>/Cp<tm1Samd> PMID:16988052
- L1cam (L1 cell adhesion molecule): L1cam<tm1Sor>/Y PMID:9580664
- Lats2 (large tumor suppressor 2): Lats2<tm1Noj>/Lats2<tm1Noj> PMID:17478426
- Pole4 (polymerase (DNA-directed), epsilon 4 (p12 subunit)): Pole4<tm1(KOMP)Vlcg>/Pole4<tm1(KOMP)Vlcg> PMID:29754823
- Myh10 (myosin, heavy polypeptide 10, non-muscle): Myh10<tm3Rsad>/Myh10<tm3Rsad> PMID:16481398; Myh10<tm4Rsad>/Myh10<tm4Rsad> PMID:16481398; Myh10<tm2Rsad>/Myh10<tm2Rsad> PMID:16481398; 2 more
- st (shaker-short): st/st
- Rb1 (RB transcriptional corepressor 1): Rb1<tm1Tyj>/Rb1<tm1Tyj> PMID:16449662; Rb1<tm1Dwg>/Rb1<tm1Dwg> PMID:16449662
- Uchl5 (ubiquitin carboxyl-terminal esterase L5): Uchl5<Gt(OST447189)Lex>/Uchl5<Gt(OST447189)Lex> PMID:21048919
- Apaf1 (apoptotic peptidase activating factor 1): Apaf1<fog>/Apaf1<ytj> PMID:23892366
- Gsx2 (GS homeobox 2): Gsx2<tm1Ssp>/Gsx2<tm1Ssp> PMID:9398437
- Adamts3 (ADAM metallopeptidase with thrombospondin type 1 motif 3): Adamts3<tm1b(KOMP)Wtsi>/Adamts3<tm1b(KOMP)Wtsi>
- Tead1 (TEA domain family member 1): Tead1<Gt(ROSA5)Sor>/Tead1<Gt(ROSA5)Sor> PMID:7958896

Further genes annotated to more specific terms (14):
- Col18a1 (collagen, type XVIII, alpha 1)
- Fgfr2 (fibroblast growth factor receptor 2)
- Gdf7 (growth differentiation factor 7)
- inad
- Kdm2b (lysine (K)-specific demethylase 2B)
- Mks1 (MKS transition zone complex subunit 1)
- Msx1 (msh homeobox 1)
- Nek1 (NIMA (never in mitosis gene a)-related expressed kinase 1)
- Npas3 (neuronal PAS domain protein 3)
- Opa1 (OPA1, mitochondrial dynamin like GTPase)
- Phox2b (paired-like homeobox 2b)
- Sh3pxd2a (SH3 and PX domains 2A)
- Tmem67 (transmembrane protein 67)
- Zfp423 (zinc finger protein 423)

Phenotype: abnormal fourth ventricle morphology
any structural anomaly of the irregularly shaped cavity in the rhombencephalon, between the medulla oblongata, the pons, and the isthmus in front, and the cerebellum behind; it is continuous with the central canal of the cord below and with the cerebral aqueduct above, and through its lateral and median apertures it communicates with the subarachnoid space
Identifier: MP:0000828
Synonyms: abnormal 4th ventricle morphology; abnormal IVth ventricle morphology; abnormal rhombencephalic ventricle morphology; abnormal ventricle of rhombencephalon morphology; abnormal ventriculus quartus morphology
Parent terms: is a abnormal brain ventricle morphology; is a abnormal hindbrain morphology
Child terms with annotated genes: dilated fourth ventricle (9); abnormal area postrema morphology (2); enlarged fourth ventricle (8); absent fourth ventricle (1)
